Phenotype: Short distal phalanx of the 5th toe
Species: Homo sapiens
Database: Human Phenotype Ontology gene annotations
Description: Developmental hypoplasia of the distal phalanx of little toe.
Identifier: HP:0100391
Synonyms: Hypoplastic/small distal phalanx of the 5th toe; Short distal phalanx of the fifth toe; Short outermost bone of the little toe; Short outermost bone of the pinkie toe; Short outermost bone of the pinky toe
Parent terms: is a Short phalanx of the 5th toe; is a Aplasia/Hypoplasia of the distal phalanx of the 5th toe

Genes with this phenotype in their diseases (1):
- ARID1B (AT-rich interaction domain 1B): Coffin-Siris syndrome 1 (OMIM:135900)
